# NCIH1623 LUNG

Organism: Homo sapiens
Source: Enrichr library Cancer Cell Line Encyclopedia
Set type: genes highly expressed in a cancer cell line relative to other lines
Resource: https://portals.broadinstitute.org/ccle/home

Genes (181):
DELEC1, ABCA4, ABCC5, ACADL, ALPP, AMDHD1, ARHGEF26-AS1, ARR3, ASIC3, ATN1, BANP, BCL2L10, BCO2, BEGAIN, BICRA, C1orf56, C3orf49, CCDC142, CCDC87, CCL19, CCNT1, CDK5RAP2, CDKL2, CFAP52, CFAP74,
CGA, CHD5, CHST8, CIB4, CIMAP2, CLDN8, CLSTN3, COL28A1, COX19, CPS1, CPS1-IT1, CREG2, CSTL1, CYP26B1, CYP2C8, CYP4F2, DEFB126, DGCR5, DIO2, DIP2B, DLG2, DPY19L1P1, ECEL1, EGF, ELMOD3,
EML2, EPHX3, ETNPPL, FBXO24, FDX1, FECH, FGF12, FSCN2, FZD10, GABRR1, GARIN1A, GARIN1B, GDPD5, GSEC, HECW1, HHIPL2, HORMAD1, HTRA3, HYAL1, IBSP, ICMT-DT, IFITM10, INHA, IRX4, ITIH4,
ITPK1-AS1, IVL, JAKMIP3, JHY, KATNBL1, KIAA0319, KRT6C, KRT71, KRTAP4-1, LGSN, LIN7B, LINC00319, LINC00473, LMTK2, LOC100132234, LOC100169752, LOC100292680, LOC100505811, LOC100506231, LOC100506385, LOC100506497, LOC100506870, LOC100506926, LOC100507186, LOC100507274,
LOC100507466, LOC100652994, LOC284600, LOC375190, LOC400655, LOC440173, LOC90246, LOC92659, LRP4, LSMEM1, LSMEM2, LYPD3, MAPRE3, MGAT5B, MIR9-1HG, MLL4, MOB3C, MRO, MROH2A, NAALADL2, NECAB2, NTN5, NXPH1, OAZ3, OR2B6,
OR5AK4P, OSGIN1, PANX2, PCDHA9, PCDHGA10, PFN4, PON1, PON3, POU6F2, PRKAB2, PRR9, PSCA, PSMG3-AS1, PWWP3B, RAB10, RFPL3S, RHOV, RPRD2, S1PR3, SEC14L4, SELENOI, SEMA3B, SEMA5B, SLC30A2, SLCO1A2,
SLCO1B1, SLCO6A1, SMOC1, SNX27, SPAG17, SPINK13, SPINK6, ST20, ST3GAL4, STRN4, SULT2B1, TACR1, TAS2R40, TINCR, TMEM184A, TMEM270, TMPRSS13, TPTE2P6, TRBV10-2, TRDN, TRPA1, TTC22, UNKL, VSIG10L, VWDE,
WIPF3, ZNF12, ZNF132, ZNF417, ZNF687, ZSCAN31
